# mmu-miR-190a-5p

Organism: Mus musculus
Source: Enrichr library miRTarBase 2017
Set type: experimentally supported targets of a microRNA
Resource: http://mirtarbase.mbc.nctu.edu.tw/

Genes (145):
Fut9, Zfp608, Rlim, Tnpo1, Elovl7, Fbxo8, Atp1b3, Wasf2, L1cam, Sart1, Sema5a, Cygb, Phip, Csrnp3, ZNF317, Ptprd, Syp, Clk1, Cacna1e, Papolg, Immt, Zfp239, Dach1, Golm2, Elovl5,
Cacnb4, C5ORF49, Tenm3, Slc35f3, Mpp2, Phf14, Nsg1, Trim36, C15ORF41, Tcp11l1, Abcc9, Pcsk6, Neurl4, Fndc3b, Kif13a, Arhgef12, Cntn3, Pptc7, Scai, Tln1, Tmprss3, ZNF292, Skil, Trim45, Ubl3,
Slc30a5, Rfxap, Cux2, Reps2, Pdxp, Camta2, Rbak, Gcc2, Gpr155, Camk4, Mllt10, Cbfa2t2, Ppp2r5e, Zfhx3, Guk1, Foxp2, Alg2, Srsf1, Rnpc3, Clcn6, Stard13, Itm2b, Gpm6a, Ppp3r2, Hnrnpa2b1,
Slc71a2, Golim4, Thrb, Lsamp, Zfyve27, Slc39a12, Rnf19a, Serinc1, Npat, Chd3, Ptch1, Fam168a, Klhl9, Plagl1, Dhx40, Ano6, Tbc1d15, Gapvd1, Pdcl3, Jcad, Zmynd8, Lratd1, Plgrkt, Pianp, Qki,
Rgl1, Ankub1, Tnrc6a, Tbc1d8b, Zc2hc1a, Atp2b2, Gucy1a2, Stambp, Taf1, Adgrf5, Ino80d, Nckap5, Rapgef4, Ctdsp1, Pappa, Megf9, Gna11, Fam91a1, Lonrf3, Mink1, Mfap3, Dnajc14, Brd1, Gpm6b, Inha,
Mtmr6, Slc4a8, Raver2, Arl15, Plagl2, Cav2, Copz1, Sap30l, Ildr2, Atp2c1, Actn4, Ddah1, Mettl5, Olfm1, Tnfrsf19, Cpeb3, Lgi1, Tcf4, Tjp1, Tnrc6c
